Organism: Homo sapiens
Source: Harmonizome dataset HMDB Metabolites of Enzymes
Set type: metabolite
Association: protein-metabolite associations by manual literature curation
Measurement: association by literature curation

Genes (34):
APOA1, APOA4, APOA5, APOB, APOC3, APOE, CD36, CEL, CES1, CETP, CPT1A, CPT1B, CPT2, DGAT1, DGAT2, LIPA, LIPC, LIPE, LIPF, LIPG, LPL, MGLL, MOGAT1, MOGAT2, MOGAT3,
MTTP, P4HB, PLB1, PNLIP, PNLIPRP1, PNLIPRP2, PNPLA3, PNPLA4, SLC27A1

Set: TG(20:1(11Z)/20:1(11Z)/20:2n6)
Link: http://www.hmdb.ca/metabolites/HMDB50515
